Gene list: PMC6547541-13059 2019 1713 MOESM2 ESM.xlsx-Betw DN-Unnamed 39
Species: Homo sapiens
Database: Enrichr library Rummagene signatures
Study: PMC6547541
Set type: gene sets mined from supplementary tables of open-access papers
Resource: https://rummagene.com/

Labelled down (166):
BUD23 ERBB2 ERG ESR1 ESRRA ETS1 FHL3 FKBP8 GHSR GREM2 HAMP HEXIM1 HEYL HGS HIF1A HIRA HMG20B HMGA1 HNRNPUL1 HSF1 HSPA8 IMP3 INPPL1 INSM1 IRF5
ITGB6 JUN KARS1 KCNS3 KHSRP LBH LDHA LMNA LSM14A LUC7L2 MAN1B1 MAP3K5 MCM3 MECP2 MED1 MED12 MNDA MNT MORF4L2 MPV17L2 MRTFA MSX2 MYBBP1A MYO1C NAA60
NAALADL2 NCOA4 NEUROD1 NFE2L2 NFKB2 NFKBIL1 NME1-NME2 NME2 NME2P1 NOTCH3 NPNT NR5A2 NUCLEOLIN NUP85 OLFM1 OTUD7B OVOL1 PARP10 PAWR PBX1 PIH1D1 PIM1 PINK1 POLD4 POLDIP3
PRDM16 PRKAR1A PRKRA PRLR PROSER1 PRRX1 PSMD2 PSMD3 PSMD7 PTPN22 PYHIN1 RAB11B RAB27A RAB6A RAB6C RAB6D RASD1 RBM14 RBM14-RBM4 RBM39 REL RELA RNF144A RNF40 RPS23
RTF1 RUNX1 RUVBL2 SAV1 SCRT1 SDF4 SETD7 SFPQ SIGMAR1 SIRT7 SIX2 SKP1 SLC22A16 SLC4A2 SLC6A17 SLC9A1 SMAD6 SMARCA4 SMARCB1 SMARCC1 SMG5 SMO SNCA SNRNP70 SNX6
SOD2 SPPL3 SREBF2 SRPK1 SRSF8 SRSF9 SSB SUPT4H1 SZT2 TACO1 TADA3 TAF11 TANK TAPBP TCF3 TCIRG1 TGIF1 THOC5 TNIP1 TRADD TRAF7 TRIM25 TRIM32 TRIM38 TRIM9
TRPV4 TTYH3 TUBB4A TXNL1 USP16 WDR1 WWC1 XRCC6 YTHDF2 ZBTB45 ZBTB7A ZC3H12A ZNF205 ZNF207 ZNF219 ZNF524
